Organism: Homo sapiens
Source: Harmonizome
curated annotations of genes with biological processes

## mRNA cleavage
Any process in which a pre-mRNA or mRNA molecule is cleaved at specific sites or in a regulated manner. (Gene Ontology, GO_0006379)
Genes: ANG, CPSF3, CSTF3, ERN1, PCF11

## mitotic DNA replication preinitiation complex assembly
Any DNA replication preinitiation complex assembly that is involved in mitotic cell cycle. (Gene Ontology, GO_1902977)
Genes: CDC45

## dibasic protein processing
Genes: FURIN

## replication fork reversal
Genes: CARM1, DNA2, PARP1, ZRANB3

## depurination
The disruption of the bond between the sugar in the backbone and the A or G base, causing the base to be removed and leaving a depurinated sugar. (Gene Ontology, GO_0045007)
Genes: MPG, MUTYH, NEIL3, OGG1

## antisense RNA transcript catabolic process
Genes: EXOSC10

## intermediate mesoderm formation
Genes: BMP4

## mitotic DNA replication initiation
Genes: GINS3, MCM2, MCM3, MCM4, POLA1

## snRNA catabolic process
Genes: EXOSC10, MTREX, RBM7, ZCCHC7, ZCCHC8

## regulation of pre-miRNA processing
Any process that modulates the frequency, rate or extent of pre-microRNA processing. (Gene Ontology, GO_2000631)
Genes: BCDIN3D, DGCR8, HOXB-AS3, LIN28A, LIN28B, TRUB1

## pexophagy
Genes: ATM, PJVK, PEX2, PEX5, SQSTM1, USP30

## negative stranded viral RNA replication
A viral genome replication process where the template genome is negative stranded, single stranded RNA ((-)ssRNA). (Gene Ontology, GO_0039689)
Genes: ATG16L1, ATG16L2

## sarcomerogenesis
The process in which sarcomeres are added in series within a fiber. (Gene Ontology, GO_0048769)
Genes: MYLK3, TCAP, TTN

## mitotic recombination-dependent replication fork processing
Genes: BRCA2

## regulation of miRNA processing
Genes: ZC3H10

## transsulfuration
The interconversion of homocysteine and cysteine via cystathionine. In contrast with enteric bacteria and mammals, Saccharomyces cerevisiae has two transsulfuration pathways employing two separate sets of enzymes. (Gene Ontology, GO_0019346)
Genes: CTH

## neuropeptide processing
Genes: MME

## transdifferentiation
The conversion of a differentiated cell of one fate into a differentiated cell of another fate without first undergoing cell division or reversion to a more primitive or stem cell-like fate. (Gene Ontology, GO_0060290)
Genes: CD34, INSM1, NEUROG3

## synaptic vesicle endosomal processing
Genes: EEA1

## nuclear DNA replication
The DNA-dependent DNA replication that occurs in the nucleus of eukaryotic organisms as part of the cell cycle. (Gene Ontology, GO_0033260)
Genes: DONSON, MCM6, RPA4, ZNF830

## RNA 5'-end processing
Any process involved in forming the mature 5' end of an RNA molecule. (Gene Ontology, GO_0000966)
Genes: PNPT1, TRMT10C

## snRNA modification
The covalent alteration of one or more nucleotides within snRNA, resulting in a change in the properties of the snRNA. (Gene Ontology, GO_0040031)
Genes: DKC1, MEPCE, METTL16, METTL4, NHP2, NOP10

## platelet morphogenesis
Generation and organization of a platelet, a non-nucleated disk-shaped cell formed by extrusion from megakaryocytes, found in the blood of all mammals, and mainly involved in blood coagulation. (Gene Ontology, GO_0036344)
Genes: ACTN1

## DNA replication proofreading
Correction of replication errors by DNA polymerase using a 3'-5' exonuclease activity. (Gene Ontology, GO_0045004)
Genes: POLD1, POLE

## mitochondrial mRNA processing
Genes: FASTKD4

## enkephalin processing
The formation of mature enkephalin, a pentapeptide hormone involved in regulating pain and nociception in the body by proteolytic processing of enkephalin propeptide. (Gene Ontology, GO_0034230)
Genes: CTSL, PCSK2

## R-loop processing
Genes: DDX21, DDX23, NFAT5, PRIMPOL, SIRT7, SRPK2

## replication fork arrest
Any process that stops, prevents, or reduces the frequency, rate or extent of DNA replication by impeding the progress of the DNA replication fork. (Gene Ontology, GO_0043111)
Genes: CAMSAP3, SLFN11, TIMELESS, TIPIN

## secondary piRNA processing
Genes: PIWIL4

## sensory processing
Any neural process required for an organism to sense and interpret the dimensions of a sensory experience: modality, location, intensity and affect. (Gene Ontology, GO_0050893)
Genes: BBS4, CHRNA7, SHANK1, TTC8


Collection: GO Biological Process Annotations 2023
